# apoptotic nuclear changes (GO:0030262)

Organism: Mus musculus
Source: miEAA, GO Annotations indirect mature

microRNAs (14):
- mmu-miR-181a-5p
- mmu-miR-30e-5p
- mmu-miR-297a-5p
- mmu-miR-1197-3p
- mmu-miR-1195
- mmu-miR-3089-5p
- mmu-miR-24-3p
- mmu-miR-1199-5p
- mmu-miR-1954
- mmu-miR-501-5p
- mmu-miR-667-3p
- mmu-miR-3968
- mmu-miR-544-3p
- mmu-miR-139-5p
